GO term: G1/S transition of mitotic cell cycle
Species: Macaca mulatta
Database: Gene Ontology annotations
Description: The mitotic cell cycle transition by which a cell in G1 commits to S phase. The process begins with the build up of G1 cyclin-dependent kinase (G1 CDK), resulting in the activation of transcription of G1 cyclins. The process ends with the positive feedback of the G1 cyclins on the G1 CDK which commits the cell to S phase, in which DNA replication is initiated.
Identifier: GO:0000082
Parent terms: is a mitotic cell cycle phase transition; is a cell cycle G1/S phase transition
Aspect: biological process
Evidence codes: IBA biological aspect of ancestor; IEA electronic annotation; ISS sequence or structural similarity

Genes annotated directly (4):
- MYC (MYC proto-oncogene, bHLH transcription factor): involved in, IEA; ISS
- CCND1 (cyclin D1): involved in, IEA; IBA; ISS
- CACUL1 (CDK2 associated cullin domain 1): involved in, IEA; IBA
- PLK2 (polo like kinase 2): involved in, IEA; IBA

Genes annotated directly: involved in, IBA (22):
CCNA1, CCNA2, CCNB1, CCNB2, CCNB3, CCND3, CCNE2, CCNF, CCNG1, CCNG2, CCNI, CCNI2, CCNJ, CCNJL, CCNO, F6ZX38, GPR132, LATS1, LOC114675532, PPP6C, USP26, USP29

Genes annotated directly: involved in, IEA (19):
CDK1, EIF4E, CUL2, PIM2, ACVR1B, E2F3, SKP2, POLE, CDKN1B, HINFP, PHF8, CDK6, RPS6KB1, EIF4EBP1, PLK3, CDK4, CUL1, TRIM71, RCC1

Genes annotated directly: involved in, IBA; IEA (4):
- SPDYA (speedy/RINGO cell cycle regulator family member A)
- USP37 (ubiquitin specific peptidase 37)
- LATS2 (large tumor suppressor kinase 2)
- CCNE1 (cyclin E1)
